Organism: Homo sapiens
Source: miEAA, GO Annotations indirect mature

microRNAs (608):
hsa-let-7a-2-3p, hsa-let-7a-5p, hsa-let-7b-5p, hsa-let-7c-3p, hsa-let-7c-5p, hsa-let-7d-5p, hsa-let-7e-5p, hsa-let-7f-5p, hsa-let-7g-3p, hsa-let-7g-5p, hsa-let-7i-5p, hsa-miR-1-3p, hsa-miR-100-5p, hsa-miR-101-3p, hsa-miR-106a-3p, hsa-miR-106a-5p, hsa-miR-106b-5p, hsa-miR-10a-5p, hsa-miR-10b-5p, hsa-miR-1193, hsa-miR-1207-5p, hsa-miR-1208, hsa-miR-122-5p, hsa-miR-1226-3p, hsa-miR-1227-3p,
hsa-miR-122b-3p, hsa-miR-1231, hsa-miR-1233-5p, hsa-miR-1236-3p, hsa-miR-1236-5p, hsa-miR-1237-5p, hsa-miR-1238-5p, hsa-miR-124-3p, hsa-miR-1245b-5p, hsa-miR-1246, hsa-miR-1250-3p, hsa-miR-1253, hsa-miR-125a-5p, hsa-miR-1261, hsa-miR-1266-5p, hsa-miR-1267, hsa-miR-1271-3p, hsa-miR-1275, hsa-miR-1276, hsa-miR-1277-5p, hsa-miR-1279, hsa-miR-128-3p, hsa-miR-129-5p, hsa-miR-1290, hsa-miR-1293,
hsa-miR-1297, hsa-miR-1299, hsa-miR-1301-3p, hsa-miR-1302, hsa-miR-1304-5p, hsa-miR-1305, hsa-miR-130a-3p, hsa-miR-130b-3p, hsa-miR-130b-5p, hsa-miR-1321, hsa-miR-1324, hsa-miR-134-5p, hsa-miR-1343-5p, hsa-miR-136-5p, hsa-miR-140-3p, hsa-miR-141-3p, hsa-miR-142-3p, hsa-miR-142-5p, hsa-miR-143-3p, hsa-miR-144-3p, hsa-miR-1468-3p, hsa-miR-148b-3p, hsa-miR-148b-5p, hsa-miR-149-3p, hsa-miR-149-5p,
hsa-miR-15b-5p, hsa-miR-16-5p, hsa-miR-17-3p, hsa-miR-17-5p, hsa-miR-181b-5p, hsa-miR-181d-5p, hsa-miR-1827, hsa-miR-183-5p, hsa-miR-184, hsa-miR-185-3p, hsa-miR-185-5p, hsa-miR-186-5p, hsa-miR-1909-3p, hsa-miR-190a-3p, hsa-miR-1910-3p, hsa-miR-1911-3p, hsa-miR-1911-5p, hsa-miR-1914-3p, hsa-miR-1915-5p, hsa-miR-193a-5p, hsa-miR-193b-3p, hsa-miR-194-3p, hsa-miR-196a-5p, hsa-miR-196b-5p, hsa-miR-1972,
hsa-miR-199a-3p, hsa-miR-19a-3p, hsa-miR-19a-5p, hsa-miR-19b-1-5p, hsa-miR-19b-2-5p, hsa-miR-19b-3p, hsa-miR-200a-3p, hsa-miR-202-3p, hsa-miR-2052, hsa-miR-206, hsa-miR-20a-5p, hsa-miR-20b-3p, hsa-miR-20b-5p, hsa-miR-21-3p, hsa-miR-211-3p, hsa-miR-214-3p, hsa-miR-218-5p, hsa-miR-221-3p, hsa-miR-223-5p, hsa-miR-224-5p, hsa-miR-23b-3p, hsa-miR-24-3p, hsa-miR-2467-3p, hsa-miR-26a-5p, hsa-miR-26b-5p,
hsa-miR-27b-3p, hsa-miR-296-3p, hsa-miR-297, hsa-miR-29a-3p, hsa-miR-29b-1-5p, hsa-miR-29b-3p, hsa-miR-29c-3p, hsa-miR-301a-3p, hsa-miR-301b-3p, hsa-miR-302c-5p, hsa-miR-3065-5p, hsa-miR-30a-5p, hsa-miR-30b-5p, hsa-miR-30c-5p, hsa-miR-30d-5p, hsa-miR-30e-5p, hsa-miR-3117-5p, hsa-miR-3120-5p, hsa-miR-3122, hsa-miR-3123, hsa-miR-3126-3p, hsa-miR-3136-5p, hsa-miR-3137, hsa-miR-3142, hsa-miR-3144-5p,
hsa-miR-3145-3p, hsa-miR-3146, hsa-miR-3148, hsa-miR-3150a-3p, hsa-miR-3153, hsa-miR-3163, hsa-miR-3167, hsa-miR-3175, hsa-miR-3176, hsa-miR-3179, hsa-miR-3180-5p, hsa-miR-3183, hsa-miR-3184-5p, hsa-miR-3185, hsa-miR-3188, hsa-miR-3190-5p, hsa-miR-3191-3p, hsa-miR-3192-5p, hsa-miR-3198, hsa-miR-32-3p, hsa-miR-3202, hsa-miR-320a-3p, hsa-miR-326, hsa-miR-329-5p, hsa-miR-335-3p,
hsa-miR-335-5p, hsa-miR-340-5p, hsa-miR-34a-5p, hsa-miR-34b-3p, hsa-miR-34c-5p, hsa-miR-3609, hsa-miR-3612, hsa-miR-3613-3p, hsa-miR-3614-5p, hsa-miR-3616-3p, hsa-miR-3617-5p, hsa-miR-3619-5p, hsa-miR-3622b-5p, hsa-miR-363-5p, hsa-miR-3654, hsa-miR-3659, hsa-miR-3660, hsa-miR-3662, hsa-miR-3664-3p, hsa-miR-3665, hsa-miR-3666, hsa-miR-367-5p, hsa-miR-3675-5p, hsa-miR-3677-5p, hsa-miR-3680-3p,
hsa-miR-369-3p, hsa-miR-370-3p, hsa-miR-373-3p, hsa-miR-374c-5p, hsa-miR-376a-2-5p, hsa-miR-378a-5p, hsa-miR-378j, hsa-miR-382-3p, hsa-miR-382-5p, hsa-miR-3912-5p, hsa-miR-3913-5p, hsa-miR-3922-3p, hsa-miR-3924, hsa-miR-3925-5p, hsa-miR-3926, hsa-miR-3927-3p, hsa-miR-3929, hsa-miR-3944-5p, hsa-miR-3978, hsa-miR-410-3p, hsa-miR-423-5p, hsa-miR-425-5p, hsa-miR-4251, hsa-miR-4253, hsa-miR-4257,
hsa-miR-4260, hsa-miR-4263, hsa-miR-4270, hsa-miR-4277, hsa-miR-4278, hsa-miR-4280, hsa-miR-4283, hsa-miR-4295, hsa-miR-4298, hsa-miR-4300, hsa-miR-4303, hsa-miR-4304, hsa-miR-4306, hsa-miR-4309, hsa-miR-4311, hsa-miR-432-3p, hsa-miR-432-5p, hsa-miR-4329, hsa-miR-4424, hsa-miR-4428, hsa-miR-4434, hsa-miR-4439, hsa-miR-4441, hsa-miR-4446-3p, hsa-miR-4453,
hsa-miR-4458, hsa-miR-4463, hsa-miR-4465, hsa-miR-4476, hsa-miR-4478, hsa-miR-4483, hsa-miR-4488, hsa-miR-4489, hsa-miR-4492, hsa-miR-4494, hsa-miR-4498, hsa-miR-4500, hsa-miR-4505, hsa-miR-450a-1-3p, hsa-miR-450b-3p, hsa-miR-450b-5p, hsa-miR-4510, hsa-miR-4514, hsa-miR-4516, hsa-miR-4518, hsa-miR-4525, hsa-miR-4526, hsa-miR-4530, hsa-miR-4538, hsa-miR-454-3p,
hsa-miR-455-3p, hsa-miR-4639-5p, hsa-miR-4641, hsa-miR-4644, hsa-miR-4645-3p, hsa-miR-4648, hsa-miR-4649-3p, hsa-miR-4649-5p, hsa-miR-4650-5p, hsa-miR-4652-3p, hsa-miR-4652-5p, hsa-miR-4653-3p, hsa-miR-4654, hsa-miR-4658, hsa-miR-4659a-3p, hsa-miR-4659b-3p, hsa-miR-4660, hsa-miR-4662a-3p, hsa-miR-4663, hsa-miR-4665-5p, hsa-miR-4668-3p, hsa-miR-4668-5p, hsa-miR-4671-3p, hsa-miR-4675, hsa-miR-4678,
hsa-miR-4679, hsa-miR-4688, hsa-miR-4692, hsa-miR-4693-3p, hsa-miR-4696, hsa-miR-4697-5p, hsa-miR-4698, hsa-miR-4699-3p, hsa-miR-4704-5p, hsa-miR-4709-3p, hsa-miR-4711-5p, hsa-miR-4713-3p, hsa-miR-4716-3p, hsa-miR-4722-5p, hsa-miR-4723-3p, hsa-miR-4723-5p, hsa-miR-4728-5p, hsa-miR-4729, hsa-miR-4731-3p, hsa-miR-4733-3p, hsa-miR-4736, hsa-miR-4739, hsa-miR-4741, hsa-miR-4742-3p, hsa-miR-4743-3p,
hsa-miR-4753-3p, hsa-miR-4756-5p, hsa-miR-4760-3p, hsa-miR-4763-3p, hsa-miR-4768-3p, hsa-miR-4769-5p, hsa-miR-4770, hsa-miR-4773, hsa-miR-4777-5p, hsa-miR-4782-5p, hsa-miR-4783-5p, hsa-miR-4786-3p, hsa-miR-4799-5p, hsa-miR-4801, hsa-miR-4802-3p, hsa-miR-4804-5p, hsa-miR-484, hsa-miR-485-5p, hsa-miR-486-3p, hsa-miR-487a-3p, hsa-miR-487b-3p, hsa-miR-488-3p, hsa-miR-490-3p, hsa-miR-490-5p, hsa-miR-493-3p,
hsa-miR-493-5p, hsa-miR-495-5p, hsa-miR-496, hsa-miR-497-5p, hsa-miR-498-5p, hsa-miR-5001-5p, hsa-miR-5003-5p, hsa-miR-501-5p, hsa-miR-5010-5p, hsa-miR-5011-5p, hsa-miR-502-5p, hsa-miR-5047, hsa-miR-505-5p, hsa-miR-507, hsa-miR-508-3p, hsa-miR-510-3p, hsa-miR-510-5p, hsa-miR-511-3p, hsa-miR-512-3p, hsa-miR-513c-5p, hsa-miR-514b-5p, hsa-miR-516b-5p, hsa-miR-5187-5p, hsa-miR-518d-5p, hsa-miR-518e-5p,
hsa-miR-518f-5p, hsa-miR-5192, hsa-miR-5194, hsa-miR-5197-3p, hsa-miR-519a-3p, hsa-miR-519a-5p, hsa-miR-519b-3p, hsa-miR-519b-5p, hsa-miR-519c-3p, hsa-miR-519c-5p, hsa-miR-519d-3p, hsa-miR-520c-3p, hsa-miR-520c-5p, hsa-miR-520g-5p, hsa-miR-522-5p, hsa-miR-523-5p, hsa-miR-526a-5p, hsa-miR-526b-3p, hsa-miR-539-5p, hsa-miR-541-3p, hsa-miR-542-3p, hsa-miR-548a-3p, hsa-miR-548aa, hsa-miR-548ag, hsa-miR-548ah-5p,
hsa-miR-548ai, hsa-miR-548aj-5p, hsa-miR-548an, hsa-miR-548ap-3p, hsa-miR-548ar-3p, hsa-miR-548av-3p, hsa-miR-548aw, hsa-miR-548az-3p, hsa-miR-548az-5p, hsa-miR-548ba, hsa-miR-548c-3p, hsa-miR-548e-3p, hsa-miR-548f-3p, hsa-miR-548f-5p, hsa-miR-548g-3p, hsa-miR-548g-5p, hsa-miR-548n, hsa-miR-548p, hsa-miR-548s, hsa-miR-548t-3p, hsa-miR-548t-5p, hsa-miR-548x-5p, hsa-miR-549a-3p, hsa-miR-550a-3-5p, hsa-miR-550a-5p,
hsa-miR-550b-2-5p, hsa-miR-557, hsa-miR-5580-3p, hsa-miR-5582-3p, hsa-miR-5589-3p, hsa-miR-5590-3p, hsa-miR-5590-5p, hsa-miR-5591-5p, hsa-miR-564, hsa-miR-567, hsa-miR-5682, hsa-miR-5690, hsa-miR-5696, hsa-miR-5698, hsa-miR-570-3p, hsa-miR-570-5p, hsa-miR-5700, hsa-miR-5703, hsa-miR-5706, hsa-miR-574-5p, hsa-miR-576-5p, hsa-miR-5787, hsa-miR-579-3p, hsa-miR-582-5p, hsa-miR-583,
hsa-miR-585-5p, hsa-miR-586, hsa-miR-589-3p, hsa-miR-590-3p, hsa-miR-593-5p, hsa-miR-595, hsa-miR-598-3p, hsa-miR-6074, hsa-miR-6077, hsa-miR-6079, hsa-miR-6085, hsa-miR-6088, hsa-miR-6090, hsa-miR-6124, hsa-miR-6127, hsa-miR-6129, hsa-miR-613, hsa-miR-6130, hsa-miR-6133, hsa-miR-615-3p, hsa-miR-6165, hsa-miR-619-3p, hsa-miR-621, hsa-miR-625-5p, hsa-miR-626,
hsa-miR-634, hsa-miR-638, hsa-miR-641, hsa-miR-643, hsa-miR-648, hsa-miR-6499-3p, hsa-miR-650, hsa-miR-6500-3p, hsa-miR-6505-5p, hsa-miR-6510-5p, hsa-miR-6511a-5p, hsa-miR-6513-5p, hsa-miR-6514-3p, hsa-miR-652-5p, hsa-miR-653-5p, hsa-miR-654-5p, hsa-miR-655-3p, hsa-miR-664a-3p, hsa-miR-664b-3p, hsa-miR-665, hsa-miR-6716-5p, hsa-miR-6721-5p, hsa-miR-6722-3p, hsa-miR-6726-5p, hsa-miR-6728-5p,
hsa-miR-6729-5p, hsa-miR-6732-3p, hsa-miR-6732-5p, hsa-miR-6733-5p, hsa-miR-6734-5p, hsa-miR-6738-5p, hsa-miR-6739-5p, hsa-miR-6743-5p, hsa-miR-6745, hsa-miR-6746-5p, hsa-miR-675-3p, hsa-miR-6754-5p, hsa-miR-6756-5p, hsa-miR-6757-3p, hsa-miR-6758-5p, hsa-miR-6760-3p, hsa-miR-6760-5p, hsa-miR-6761-5p, hsa-miR-6763-5p, hsa-miR-6765-5p, hsa-miR-6766-5p, hsa-miR-6769b-3p, hsa-miR-6771-5p, hsa-miR-6778-5p, hsa-miR-6780a-3p,
hsa-miR-6785-5p, hsa-miR-6790-5p, hsa-miR-6792-5p, hsa-miR-6794-5p, hsa-miR-6795-5p, hsa-miR-6798-5p, hsa-miR-6800-3p, hsa-miR-6805-5p, hsa-miR-6807-5p, hsa-miR-6808-5p, hsa-miR-6810-5p, hsa-miR-6811-3p, hsa-miR-6813-5p, hsa-miR-6825-5p, hsa-miR-6827-5p, hsa-miR-6831-5p, hsa-miR-6832-5p, hsa-miR-6839-5p, hsa-miR-6841-3p, hsa-miR-6846-5p, hsa-miR-6848-5p, hsa-miR-6856-5p, hsa-miR-6862-5p, hsa-miR-6864-5p, hsa-miR-6867-5p,
hsa-miR-6870-5p, hsa-miR-6871-3p, hsa-miR-6873-5p, hsa-miR-6874-3p, hsa-miR-6876-3p, hsa-miR-6876-5p, hsa-miR-6878-5p, hsa-miR-6881-3p, hsa-miR-6882-5p, hsa-miR-6883-5p, hsa-miR-6884-5p, hsa-miR-6887-5p, hsa-miR-6893-3p, hsa-miR-6893-5p, hsa-miR-7-1-3p, hsa-miR-7-2-3p, hsa-miR-7-5p, hsa-miR-7111-3p, hsa-miR-7111-5p, hsa-miR-7112-3p, hsa-miR-7150, hsa-miR-7159-5p, hsa-miR-7160-5p, hsa-miR-744-5p, hsa-miR-7515,
hsa-miR-761, hsa-miR-762, hsa-miR-764, hsa-miR-767-5p, hsa-miR-769-3p, hsa-miR-7851-3p, hsa-miR-7856-5p, hsa-miR-7977, hsa-miR-802, hsa-miR-8055, hsa-miR-8064, hsa-miR-8077, hsa-miR-8087, hsa-miR-8485, hsa-miR-876-5p, hsa-miR-877-3p, hsa-miR-887-5p, hsa-miR-890, hsa-miR-891a-3p, hsa-miR-891b, hsa-miR-9-5p, hsa-miR-920, hsa-miR-92a-3p, hsa-miR-93-3p, hsa-miR-93-5p,
hsa-miR-939-5p, hsa-miR-940, hsa-miR-943, hsa-miR-944, hsa-miR-9500, hsa-miR-98-5p, hsa-miR-99a-5p, hsa-miR-99b-5p

microRNA set: positive regulation of phosphoprotein phosphatase activity (GO:0032516)
